Upgaze palsy
Homo sapiens, Human Phenotype Ontology gene annotations

A limitation of the ability to direct one's gaze above the horizontal meridian.

Identifier: HP:0025331
Synonyms: Supranuclear upgaze palsy; Upgaze paresis
Parent terms: is a Vertical supranuclear gaze palsy

Genes with this phenotype in their diseases (16):
- AASS (aminoadipate-semialdehyde synthase): Hyperlysinemia (ORPHA:2203, occasional)
- ACBD6 (acyl-CoA binding domain containing 6): neurodevelopmental disorder with progressive movement abnormalities (OMIM:620785, 12/27)
- AGTPBP1 (ATP/GTP binding carboxypeptidase 1): neurodegeneration, childhood-onset, with cerebellar atrophy (OMIM:618276, 2/13)
- ATP13A2 (ATPase cation transporting 13A2): CLN12 disease (ORPHA:314632, frequent)
- ATXN1 (ataxin 1): Spinocerebellar ataxia type 1 (ORPHA:98755, frequent)
- DLAT (dihydrolipoamide S-acetyltransferase): Pyruvate dehydrogenase E2 deficiency (ORPHA:79244, frequent)
- FTL (ferritin light chain): Neuroferritinopathy (ORPHA:157846, very rare)
- KCNC3 (potassium voltage-gated channel subfamily C member 3): Spinocerebellar ataxia type 13 (ORPHA:98768, very rare)
- MUSK (muscle associated receptor tyrosine kinase): congenital myasthenic syndrome 9 (OMIM:616325, 2/2)
- NEK9 (NIMA related kinase 9): ARTHROGRYPOSIS, PERTHES DISEASE, AND UPWARD GAZE PALSY (OMIM:614262, 3/3)
- NKX6-2 (NK6 homeobox 2): spastic ataxia 8, autosomal recessive, with hypomyelinating leukodystrophy (OMIM:617560, 3/3)
- PLA2G6 (phospholipase A2 group VI): PLA2G6-related neurodegeneration, infantile-onset (ORPHA:35069, very rare)
- POLG (DNA polymerase gamma, catalytic subunit): Sensory ataxic neuropathy-dysarthria-ophthalmoparesis syndrome (ORPHA:70595, frequent)
- RAB3A (RAB3A, member RAS oncogene family): Spinocerebellar ataxia 52 (OMIM:621535, 1/1)
- TWNK (twinkle mtDNA helicase): Sensory ataxic neuropathy-dysarthria-ophthalmoparesis syndrome (ORPHA:70595, frequent)
- VPS13A (vacuolar protein sorting 13 homolog A): Choreoacanthocytosis (ORPHA:2388, occasional)
